# carbohydrate transport

Organism: Candida albicans SC5314
Source: Gene Ontology annotations
Aspect: biological process
Evidence codes: IBA biological aspect of ancestor; ISS sequence or structural similarity

The directed movement of carbohydrate into, out of or within a cell, or between cells, by means of some agent such as a transporter or pore. Carbohydrates are a group of organic compounds based of the general formula Cx(H2O)y.

Genes annotated directly (22):
- CAALFM_C112930CA (uncharacterized protein): acts upstream of or within, ISS PMID:19055746
- HGT1 (Hgt1p): acts upstream of or within, ISS PMID:19055746 | involved in, IBA
- HGT10 (glucose-inactivated glycerol proton symporter): acts upstream of or within, ISS PMID:19055746
- HGT12 (Hgt12p): acts upstream of or within, ISS PMID:19055746 | involved in, IBA
- HGT13 (Hgt13p): acts upstream of or within, ISS PMID:19055746 | involved in, IBA
- HGT14 (Hgt14p): acts upstream of or within, ISS PMID:19055746 | involved in, IBA
- HGT16 (Hgt16p): acts upstream of or within, ISS PMID:19055746 | involved in, IBA
- HGT17 (Hgt17p): acts upstream of or within, ISS PMID:19055746 | involved in, IBA
- HGT18 (Hgt18p): acts upstream of or within, ISS PMID:19055746
- HGT19 (Hgt19p): acts upstream of or within, ISS PMID:19055746
- HGT2 (Hgt2p): acts upstream of or within, ISS PMID:19055746 | involved in, IBA
- HGT20 (Hgt20p): acts upstream of or within, ISS PMID:19055746
- HGT3 (Hgt3p): acts upstream of or within, ISS PMID:19055746 | involved in, IBA
- HGT4 (glucose sensor): acts upstream of or within, ISS PMID:19055746 | involved in, IBA
- HGT5 (Hgt5p): acts upstream of or within, ISS PMID:19055746 | involved in, IBA
- HGT6 (hexose transporter): acts upstream of or within, ISS PMID:19055746 | involved in, IBA
- HGT7 (Hgt7p): acts upstream of or within, ISS PMID:19055746 | involved in, IBA
- HGT8 (Hgt8p): acts upstream of or within, ISS PMID:19055746 | involved in, IBA
- HGT9 (Hgt9p): acts upstream of or within, ISS PMID:19055746 | involved in, IBA
- HXT5 (Hxt5p): acts upstream of or within, ISS PMID:19055746
- ITR1 (myo-inositol transporter): acts upstream of or within, ISS PMID:19055746
- MAL31 (maltose permease): acts upstream of or within, ISS PMID:19055746 | involved in, IBA

Further genes annotated to more specific terms (6):
CAALFM_C209280CA, GAL1, NAG3, NAG4, NAG6, PTH1

Identifier: GO:0008643
Parent terms: is a transport
Child terms with annotated genes: carbohydrate transmembrane transport (27)
